microRNA set: NONHSAG050113
Species: Homo sapiens
Database: miEAA, NPInter precursor

microRNAs (1):
- hsa-mir-30c-1
